Colletotrichum lindemuthianum: curated Gene Ontology annotations
Source: UniProt-GOA
Evidence codes: EXP inferred from experiment; IDA direct assay; ISS sequence or structural similarity

chitin catabolic process (biological process, GO:0006032)
- CDA (Chitin deacetylase): involved in, IDA PMID:16878976

chitin deacetylase activity (molecular function, GO:0004099)
- CDA: enables, IDA PMID:7592838; enables, IDA PMID:8987657; enables, IDA PMID:16232493

protein serine kinase activity (molecular function, GO:0106310)
- ATG1 (Serine/threonine-protein kinase ATG1): enables, ISS

zinc ion binding (molecular function, GO:0008270)
- CDA: enables, IDA PMID:16878976

cytoplasm (cellular component, GO:0005737)
- ATG1: located in, ISS

extracellular region (cellular component, GO:0005576)
- CIH1 (Intracellular hyphae protein 1): located in, IDA
- CDA: located in, IDA PMID:7592838; located in, IDA PMID:8987657

hyphal cell wall (cellular component, GO:0030446)
- CIH1: located in, IDA

phagophore assembly site membrane (cellular component, GO:0034045)
- ATG1: located in, ISS

vacuolar membrane (cellular component, GO:0005774)
- ATG8 (Autophagy-related protein 8): located in, ISS
